dilated cardiomyopathy 2N
Rattus norvegicus, Rat Genome Database disease ontology annotations

A dilated cardiomyopathy characterized by variable age of onset and reduced penetrance. Caused by homozygous or compound heterozygous mutation in the NRAP gene on chromosome 10q25.

Identifier: DOID:9009440
Synonyms: CARDIOMYOPATHY, DILATED, 2N; NRAP-RELATED DISORDERS
Parent terms: is a dilated cardiomyopathy
Evidence codes: ISO sequence orthology

Genes annotated directly (1):
- Nrap (nebulin-related anchoring protein): ISO from ClinVar; ISO from OMIM
